GO term: small molecule binding
Species: Homo sapiens
Database: Gene Ontology annotations
Description: Binding to a small molecule, any low molecular weight, monomeric, non-encoded molecule.
Identifier: GO:0036094
Parent terms: is a binding
Child terms with annotated genes: acyl binding (2); selenium binding (9); oxygen binding (30); vitamin binding (132); ion binding (4096); organic acid binding (208); alcohol binding (88); hydroxyapatite binding (5); monosaccharide binding (67); quinone binding (13); quaternary ammonium group binding (40); metal cluster binding (53); carbon monoxide binding (2); nitric oxide binding (4); heterocyclic compound binding (1900); tetrahydrofolyl-poly(glutamate) polymer binding (1)
Aspect: molecular function
Further genes annotated only to more specific terms: 4289
Evidence codes: EXP inferred from experiment; IBA biological aspect of ancestor; IDA direct assay; IEA electronic annotation; IPI physical interaction

Genes annotated directly (14):
- AFP (alpha fetoprotein): enables, IBA
- CACNA1S (calcium voltage-gated channel subunit alpha1 S): enables, EXP PMID:18761102; EXP PMID:21525002
- CPS1 (carbamoyl-phosphate synthase 1): enables, EXP (has input ChEBI:16761) PMID:26592762
- DCAF15 (DDB1 and CUL4 associated factor 15): enables, IPI with indisulam PMID:28302793; IPI with indisulam PMID:28437394; IPI with indisulam PMID:31686031
- HSD17B1 (hydroxysteroid 17-beta dehydrogenase 1): enables, EXP (has input ChEBI:18009) PMID:9525918
- IBSP (integrin binding sialoprotein): enables, IPI with ChEBI:52254 PMID:9258751
- LOX (lysyl oxidase): enables, IPI with ChEBI:16336, ChEBI:18376, ChEBI:28304, ChEBI:28815 PMID:30082873
- MALT1 (MALT1 paracaspase): enables, EXP PMID:22366302
- PLOD3 (procollagen-lysine,2-oxoglutarate 5-dioxygenase 3): enables, EXP (has input ChEBI:17659) PMID:30089812
- SHMT1 (serine hydroxymethyltransferase 1): enables, IPI with tetrahydrofolate (directly negatively regulates glycine hydroxymethyltransferase activity) PMID:24698160
- SPP1 (secreted phosphoprotein 1): enables, EXP PMID:33914399
- SULT2B1 (sulfotransferase family 2B member 1): enables, EXP PMID:12923182
- TRGC1 (T cell receptor gamma constant 1): enables, EXP PMID:24076636
- YARS1 (tyrosyl-tRNA synthetase 1): enables, IDA (has input trans-resveratrol; occurs in nucleus; positively regulates protein poly-ADP-ribosylation) PMID:25533949

Genes annotated directly: enables, IEA (18):
LCN6 PAEP LCNL1 LOC102723971 LCN2 LCN1P1 LCN15 OBP2A LCN1 PTGDS OSBP2 OSBP LCN8 LCN9 LCN10 LCN12 OBP2B METTL17
